positive regulation of macrophage derived foam cell differentiation
Homo sapiens, Harmonizome dataset GO Biological Process Annotations

Any process that increases the rate, frequency or extent of macrophage derived foam cell differentiation. Macrophage derived foam cell differentiation is the process in which a macrophage acquires the specialized features of a foam cell. A foam cell is a type of cell containing lipids in small vacuoles and typically seen in atherosclerotic lesions, as well as other conditions. (Gene Ontology, GO_0010744)

Link: http://amigo.geneontology.org/amigo/term/GO:0010744
Set type: biological process
Association: gene-biological process associations from curated gene annotations
Measurement: association by literature curation

Genes (15):
AGT, AGTR1, ALOX15B, APOB, CD36, CSF1, CSF2, LPL, MAPK9, MSR1, NFKB1, PF4, PLA2G10, PLA2G2A, PRKCH
